Phenotype: Abnormal pupillary function
Species: Homo sapiens
Database: Human Phenotype Ontology gene annotations
Description: A functional abnormality of the pupil.
Identifier: HP:0007686
Parent terms: is a Abnormal eye physiology
Child terms with annotated genes: Miosis (28); Abnormal pupillary light reflex (54); Mydriasis (15); Tonic pupil (3); Pupillary hypersensitivity to parasympathomimetic agents (1); Lack of pupillary response to hydroxyamphetamine (1)

Genes with this phenotype in their diseases (9):
- CTSH (cathepsin H): Narcolepsy type 1 (ORPHA:2073, frequent)
- HCRT (hypocretin neuropeptide precursor): Narcolepsy type 1 (ORPHA:2073, frequent)
- HLA-DQB1 (major histocompatibility complex, class II, DQ beta 1): Narcolepsy type 1 (ORPHA:2073, frequent)
- HLA-DRB1 (major histocompatibility complex, class II, DR beta 1): Narcolepsy type 1 (ORPHA:2073, frequent)
- MOG (myelin oligodendrocyte glycoprotein): Narcolepsy type 1 (ORPHA:2073, frequent)
- P2RY11 (purinergic receptor P2Y11): Narcolepsy type 1 (ORPHA:2073, frequent)
- PRNP (prion protein (Kanno blood group)): Inherited Creutzfeldt-Jakob disease (ORPHA:282166, occasional)
- TNFSF4 (TNF superfamily member 4): Narcolepsy type 1 (ORPHA:2073, frequent)
- ZNF365 (zinc finger protein 365): Narcolepsy type 1 (ORPHA:2073, frequent)

Further genes annotated to more specific terms (94):
- TUBB3 (tubulin beta 3 class III)
- FDXR (ferredoxin reductase)
- IFT140 (intraflagellar transport 140)
- KIF21A (kinesin family member 21A)
- CACNA1A (calcium voltage-gated channel subunit alpha1 A)
- NOTCH2NLC (notch 2 N-terminal like C)
- COL13A1 (collagen type XIII alpha 1 chain)
- ALMS1 (ALMS1 centrosome and basal body associated protein)
- CNGB3 (cyclic nucleotide gated channel subunit beta 3)
- MYCN (MYCN proto-oncogene, bHLH transcription factor)
- MYL9 (myosin light chain 9)
- ALK (ALK receptor tyrosine kinase)
- TUBB4B (tubulin beta 4B class IVb)
- TULP1 (TUB like protein 1)
- GNAT2 (G protein subunit alpha transducin 2)
- CHRDL1 (chordin like 1)
- NMNAT1 (nicotinamide nucleotide adenylyltransferase 1)
- CNGA3 (cyclic nucleotide gated channel subunit alpha 3)
- PHOX2B (paired like homeobox 2B)
- PEX10 (peroxisomal biogenesis factor 10)
- LAMB2 (laminin subunit beta 2)
- ORAI1 (ORAI calcium release-activated calcium modulator 1)
- ITPR1 (inositol 1,4,5-trisphosphate receptor type 1)
- KCNJ13 (potassium inwardly rectifying channel subfamily J member 13)
- GNB2 (G protein subunit beta 2)
- LOXL1 (lysyl oxidase like 1)
- IQCB1 (IQ motif containing B1)
- AIMP1 (aminoacyl tRNA synthetase complex interacting multifunctional protein 1)
- PRPS1 (phosphoribosyl pyrophosphate synthetase 1)
- KLC4 (kinesin light chain 4)
- COL18A1 (collagen type XVIII alpha 1 chain)
- CRB1 (crumbs cell polarity complex component 1)
- TUBA1A (tubulin alpha 1a)
- PSAP (prosaposin)
- RPGR (retinitis pigmentosa GTPase regulator)
- PMP22 (peripheral myelin protein 22)
- ERCC6 (ERCC excision repair 6, chromatin remodeling factor)
- ATP1A3 (ATPase Na+/K+ transporting subunit alpha 3)
- RAB18 (RAB18, member RAS oncogene family)
- LIN28B (lin-28 RNA binding posttranscriptional regulator B)
- LRAT (lecithin retinol acyltransferase)
- SPATA7 (spermatogenesis associated 7)
- OSTM1 (osteoclastogenesis associated transmembrane protein 1)
- RHOBTB2 (Rho related BTB domain containing 2)
- PRORP (protein only RNase P catalytic subunit)
- COL25A1 (collagen type XXV alpha 1 chain)
- ACTA2 (actin alpha 2, smooth muscle)
- SCN2A (sodium voltage-gated channel alpha subunit 2)
- MYH11 (myosin heavy chain 11)
- AIPL1 (AIP like 1 HSP90 co-chaperone)
- SIX6 (SIX homeobox 6)
- CHRM3 (cholinergic receptor muscarinic 3)
- TUBB2B (tubulin beta 2B class IIb)
- MT-TL2 (mitochondrially encoded tRNA leucine 2 (CUN))
- DNMBP (dynamin binding protein)
- PEX7 (peroxisomal biogenesis factor 7)
- RPE65 (retinoid isomerohydrolase RPE65)
- KIF1B (kinesin family member 1B)
- SH3TC2 (SH3 domain and tetratricopeptide repeats 2)
- HACE1 (HECT domain and ankyrin repeat containing E3 ubiquitin protein ligase 1)
- STIM1 (stromal interaction molecule 1)
- LCA5 (lebercilin LCA5)
- IMPDH1 (inosine monophosphate dehydrogenase 1)
- TMEM53 (transmembrane protein 53)
- USP45 (ubiquitin specific peptidase 45)
- SLC1A3 (solute carrier family 1 member 3)
- HHAT (hedgehog acyltransferase)
- CEP290 (centrosomal protein 290)
- PCYT1A (phosphate cytidylyltransferase 1A, choline)
- ATF6 (activating transcription factor 6)
- PDE6H (phosphodiesterase 6H)
- DDC (dopa decarboxylase)
- RDH12 (retinol dehydrogenase 12)
- CABP4 (calcium binding protein 4)
- PHOX2A (paired like homeobox 2A)
- PDE6C (phosphodiesterase 6C)
- RPGRIP1 (RPGR interacting protein 1)
- PRPH2 (peripherin 2)
- SLC2A1 (solute carrier family 2 member 1)
- DBH (dopamine beta-hydroxylase)
- GUCY2D (guanylate cyclase 2D, retinal)
- TM2D3 (TM2 domain containing 3)
- COLQ (collagen like tail subunit of asymmetric acetylcholinesterase)
- PHYH (phytanoyl-CoA 2-hydroxylase)
- CHRNA3 (cholinergic receptor nicotinic alpha 3 subunit)
- LMO1 (LIM domain only 1)
- MPZ (myelin protein zero)
- OTX2 (orthodenticle homeobox 2)
- RD3 (RD3 regulator of GUCY2D)
- GALC (galactosylceramidase)
- ATP1A2 (ATPase Na+/K+ transporting subunit alpha 2)
- ELP1 (elongator acetyltransferase complex subunit 1)
- CRX (cone-rod homeobox)
- GDF6 (growth differentiation factor 6)
